Pi3K92E (Phosphatidylinositol 3-kinase 92E)
Drosophila melanogaster, TFLink, small- and large-scale evidence

Targets (1):
Cp18
